Organism: Caenorhabditis elegans
Source: WormBase anatomy annotations

Genes expressed here (3):
- lin-17 (Frizzled-4): WBPaper00027345
- mcm-4 (DNA replication licensing factor mcm-4): WBPaper00037904
- psa-3 (Transcriptional coregulator psa-3): WBPaper00027741

Structure: TR.ap
cell, which is the posterior descendent of TR.a.
Identifier: WBbt:0007014
Parent terms: is a post-embryonic cell
